Organism: Homo sapiens
Source: GeneSigDB
Tissue: Viral
Study organism: Human
Platform: affy_HuGeneFL
Source paper: PMID 17970077, Table31

Genes (17):
AMPD2, CST3, DPYSL2, E2F5, FHL1, GPR68, GYPC, HLA-DQA1, HLA-DQB1, MPV17, MSN, PLS3, PPT2, PRNP, RB1, RELA, SPOCK2

Signature: Viral_Uchimura07_17genes
Table III. Genes common to 5 virtual cohorts.
